MP_DECREASED_CIRCULATING_BICARBONATE_LEVEL
Mus musculus, MSigDB 2026.2.Mm, Mammalian Phenotype Ontology

reduced concentration of inorganic salts that contain the -HCO3 radical in the circulation, which are an important factor in regulating the pH of the blood

Exact source: MP:0003017

Members (11):
- Slc4a4 (solute carrier family 4 (anion exchanger), member 4)
- Car2
- Slc4a1 (solute carrier family 4 (anion exchanger), member 1)
- Slc26a7 (solute carrier family 26, member 7)
- Slc4a5 (solute carrier family 4, sodium bicarbonate cotransporter, member 5)
- Wwox (WW domain-containing oxidoreductase)
- Slc9a8 (solute carrier family 9 (sodium/hydrogen exchanger), member 8)
- Atp6v1b1 (ATPase, H+ transporting, lysosomal V1 subunit B1)
- Cacna1c (calcium channel, voltage-dependent, L type, alpha 1C subunit)
- Klhl3 (kelch-like 3)
- Wnk4 (WNK lysine deficient protein kinase 4)
